Cancer stem cell, Brain, Ependymoma
Homo sapiens, CellMarker 2.0

Papers: Nestin as a marker of cancer stem cells. Cancer science 2015 (PMID 25940879) | Single-Cell RNA Sequencing of Childhood Ependymoma Reveals Neoplastic Cell Subpopulations That Impact Molecular Classification and Etiology. Cell reports 2020 (PMID 32783945)
Tissue: Brain
Condition: Ependymoma

Marker genes (7):
- EMX2 (empty spiracles homeobox 2): experiment (PMID 32783945)
- HES1 (hes family bHLH transcription factor 1): experiment (PMID 32783945)
- NES (nestin): experiment (PMID 32783945)
- Nestin: review (PMID 25940879)
- NOTCH1 (notch receptor 1): experiment (PMID 32783945)
- PROM1 (prominin 1): reported as CD133; experiment (PMID 32783945); review (PMID 25940879)
- SOX2 (SRY-box transcription factor 2): experiment (PMID 32783945); review (PMID 25940879)
